mmu-miR-672-5p
Mus musculus, RegNetwork

Targets (233):
2010106E10Rik, 4933409K07Rik, 4933413J09Rik, 4933430I17Rik, Abca12, Abr, Acbd5, Actg1, Acvr1, Adamts18, Adamts19, Adck1, Ago1, Akt3, Alb, Alx1, Ammecr1l, Arl5a, Arl6ip5, Armc8, Asic1, Atat1, Atosb, Atp13a5, Atrnl1,
BC032203, Bex2, Bptf, Braf, C130073F10Rik, C4bp, Ca10, Ca13, Cabcoco1, Cadm2, Carnmt1, Casp3, Catsperz, Ccdc136, Ccdc51, Ccdc93, Ccn2, Cct3, Cd248, Cd83, Cfp, Cisd1, Clta, Cma1, Cnot9,
Col1a1, Col4a5, Col5a1, Creg2, Crisp2, Crls1, Cse1l, Csf3r, Ctdnep1, Cxcl13, Dapk2, Dmrt3, Dpf2, Dpy19l1, Dsn1, Enkd1, Erc2, Eva1a, Fam174a, Fam184b, Fbxo11, Fbxo33, Fga, Fgf6, Fntb,
Fyb1, Gad2, Gli2, Glmp, Glycam1, Gmnc, Gnaq, Gsk3a, Gxylt1, Gzmn, Hap1, Hecw1, Igf2bp2, Il7, Ing4, Insig2, Irf9, Itga9, Izumo1r, Kbtbd8, Kcnab1, Kcnh1, Kdm6a, Klhl13, Klhl29,
Klk10, Lamb3, Lamp5, Lcn10, Lef1, Lhx4, Lrrc42, Lrrc49, Macf1, Macroh2a1, Mael, Magi1, Manbal, Mapre1, Mbd1, Mbtps2, Mfap3, Mgst3, Mlf1, Mpc2, Ms4a7, Mtcl1, Mtor, Myc, Myo10,
Myot, Naga, Napa, Ncoa2, Nefl, Nefm, Nfic, Nfkb2, Nr6a1, Nrip1, Onecut2, Pan3, Park7, Patj, Pcdh15, Pcdh20, Pcsk1, Pex11b, Phtf2, Pik3r2, Pitpnc1, Pitpnm2, Pknox2, Pkp2, Plcxd3,
Plppr4, Polg, Pp2d1, Ppargc1a, Ppm1b, Ppp1r14b, Ptges3, Ptp4a1, Ptpn1, Qki, Rab8b, Rad51d, Raf1, Rassf7, Rcbtb1, Relch, Rgs10, Rhob, Ribc2, Rnf19a, Robo1, Rps27l, Rtkn, Sat1, Scn10a,
Scrg1, Seh1l, Sema4c, Serpina3n, Sertad3, Sfxn5, Siah2, Sirpb1a, Slc36a1, Slc38a5, Slco2a1, Snrpa1, Snx29, Sort1, Sox5, Spats2l, Ssbp3, St7, St8sia2, Stk26, Stx16, Stx5a, Syn2, Syt1, Tab2,
Taok1, Tbc1d25, Tcf7l2, Tet3, Tex264, Tex35, Thop1, Thsd7b, Tnfaip8l3, Tnrc6b, Toe1, Trib1, Trim2, Trio, Tsc22d3, Tsc22d4, Tshz2, Ttc28, Ubtd1, Unc93b1, Usp8, Vps11, Vwa3b, Washc3, Wnk4,
Xpr1, Ywhae, Ywhaq, Zbtb34, Zfp148, Zfp385a, Zfp653, Zfp979
